# pancreatic ductal cell

Organism: Danio rerio
Source: Alliance of Genome Resources curated wild-type expression
Aspect: zebrafish anatomy

Epithelial cell found in the ducts of the pancreas.

Genes expressed here (1):
- epcam (epithelial cell adhesion molecule): (Larval:Day 5, RNA in situ) PMID:33693707

Identifier: ZFA:0009380
Parent terms: is a anatomical entity; is a duct epithelial cell; part of pancreatic duct
